isopentenyl diphosphate biosynthetic process, mevalonate pathway
Danio rerio, Gene Ontology annotations

The chemical reactions and pathways resulting in the formation of isopentenyl diphosphate, via the intermediate mevalonate. This pathway converts acetate, in the form of acetyl-CoA, to isopentenyl diphosphate (IPP), the fundamental unit in isoprenoid biosynthesis, through a series of mevalonate intermediates.

Identifier: GO:0019287
Synonyms: Ac-MVA pathway; acetate-mevalonate pathway; isopentenyl diphosphate anabolism, mevalonate pathway; isopentenyl diphosphate biosynthetic process via mevalonate; isopentenyl diphosphate formation, mevalonate pathway; isopentenyl diphosphate synthesis, mevalonate pathway
Parent terms: is a acetyl-CoA metabolic process; is a isopentenyl diphosphate biosynthetic process
Aspect: biological process
Evidence codes: IBA biological aspect of ancestor; IEA electronic annotation

Genes annotated directly (1):
- mvda (mevalonate (diphospho) decarboxylase a): involved in, IEA; IBA
